microRNA set: erythrocyte maturation (GO:0043249)
Species: Mus musculus
Database: miEAA, GO Annotations indirect mature

microRNAs (18):
mmu-miR-126a-3p mmu-miR-126a-5p mmu-miR-15a-5p mmu-miR-181a-5p mmu-miR-20a-5p mmu-miR-223-3p mmu-miR-30e-5p mmu-miR-329-3p mmu-miR-340-5p mmu-miR-342-3p mmu-miR-34b-5p mmu-miR-362-3p mmu-miR-377-3p mmu-miR-466f-3p mmu-miR-466i-3p mmu-miR-466m-3p mmu-miR-466o-3p mmu-miR-541-5p
